Organism: Homo sapiens
Source: miEAA, miRTarBase mature

microRNAs (77):
hsa-miR-300, hsa-miR-18b-5p, hsa-miR-192-3p, hsa-miR-6892-3p, hsa-miR-324-5p, hsa-miR-146a-5p, hsa-miR-132-3p, hsa-miR-2115-3p, hsa-miR-374a-3p, hsa-miR-212-3p, hsa-miR-6072, hsa-miR-361-5p, hsa-miR-5680, hsa-miR-200b-3p, hsa-miR-128-3p, hsa-miR-495-5p, hsa-miR-3613-3p, hsa-miR-381-3p, hsa-miR-4502, hsa-miR-203a-3p, hsa-miR-548g-3p, hsa-miR-106a-3p, hsa-miR-4666a-3p, hsa-miR-2276-5p, hsa-miR-15b-5p,
hsa-miR-205-5p, hsa-miR-27a-3p, hsa-miR-98-3p, hsa-miR-1185-1-3p, hsa-miR-4469, hsa-miR-145-5p, hsa-let-7f-1-3p, hsa-let-7g-5p, hsa-miR-505-3p, hsa-miR-371a-5p, hsa-miR-155-5p, hsa-miR-652-3p, hsa-miR-624-3p, hsa-miR-323a-3p, hsa-miR-6891-3p, hsa-miR-6501-5p, hsa-miR-6744-3p, hsa-miR-1324, hsa-miR-372-5p, hsa-miR-5089-3p, hsa-miR-196a-3p, hsa-let-7b-3p, hsa-miR-7152-5p, hsa-miR-188-5p, hsa-miR-27b-3p,
hsa-miR-4789-5p, hsa-miR-486-5p, hsa-miR-18a-5p, hsa-miR-206, hsa-miR-425-5p, hsa-miR-503-3p, hsa-miR-1266-3p, hsa-miR-148a-3p, hsa-miR-1267, hsa-miR-362-3p, hsa-miR-642a-5p, hsa-miR-200a-3p, hsa-miR-329-3p, hsa-miR-5702, hsa-miR-503-5p, hsa-miR-1228-3p, hsa-miR-181a-5p, hsa-let-7a-3p, hsa-miR-125a-5p, hsa-miR-8485, hsa-miR-484, hsa-miR-937-5p, hsa-miR-548av-3p, hsa-miR-944, hsa-miR-4757-5p,
hsa-let-7f-2-3p, hsa-miR-1185-2-3p

microRNA set: SMAD2
